Organism: Homo sapiens
Source: Enrichr library Rummagene kinases
Set type: gene sets mined from supplementary tables of open-access papers
Resource: https://rummagene.com/

Genes (68):
COG1 CHRNA2 CPT2 COQ9 CDH13 CHRNB2 COG7 BCS1L CLCNKA TBC1D24 CLN6 BSN CHRNA7 CACNA1H CLN3 SYNGAP1 CDKL5 BOLA3 MTRFR CHRNA5 CLN5 CASK TACO1 COX14 COX15
CASR COG6 CSTB CLCN4 CNTNAP2 CEP152 BTD CACNB4 CLCNKB CLCN2 COMT COQ2 COX6B1 CHRNA3 CC2D2A CLN8 CTNNA3 CNTN5 SZT2 CACNA1A CHRNA4 COG4 CACNG2 CEP290 COA5
COG8 SYP COG5 CHI3L1 CPA6 TWNK TUBA1A C4A BRAF COL4A1 COL18A1 CPS1 C4B_2 C4B CDH9 CHD2 SYNJ1 CHRFAM7A

Gene set: PMC7056823-Table 1.docx-0-BCKDK BCKDK
Study: PMC7056823
